Organism: Aspergillus nidulans FGSC A4
Source: Gene Ontology annotations
Aspect: biological process
Evidence codes: IBA biological aspect of ancestor

Genes annotated directly (1):
- ANIA_08993 (uncharacterized protein): involved in, IBA

GO term: spermine transport
The directed movement of spermine, N,N-bis(3-aminopropyl)-1,4-diaminobutane, a polyamine formed by the transfer of a propylamine group from decarboxylated S-adenosylmethionine to spermidine, into, out of or within a cell, or between cells, by means of some agent such as a transporter or pore.
Identifier: GO:0000296
Parent terms: is a polyamine transport
Child terms with annotated genes: spermine transmembrane transport (1)
